GO term: ribonucleoside-diphosphate reductase complex
Species: Rattus norvegicus
Database: Gene Ontology annotations
Description: An enzyme complex composed of 2-4 or more subunits, which usually contains nonheme iron and requires ATP for catalysis. Catalyzes the formation of 2'-deoxyribonucleoside diphosphate from ribonucleoside diphosphate, using either thioredoxin disulfide or glutaredoxin disulfide as an acceptor.
Identifier: GO:0005971
Synonyms: ribonucleotide reductase complex; RNR complex
Parent terms: is a oxidoreductase complex; part of cytosol
Aspect: cellular component
Evidence codes: IBA biological aspect of ancestor; IEA electronic annotation; ISO sequence orthology; ISS sequence or structural similarity

Genes annotated directly (3):
- Rrm2 (ribonucleotide reductase regulatory subunit M2): part of, ISS; ISO
- Rrm2b (ribonucleotide reductase regulatory TP53 inducible subunit M2B): part of, IEA
- Rrm1 (ribonucleotide reductase catalytic subunit M1): part of, IBA; IEA; ISO
